# NLRP3

Organism: Homo sapiens
Source: miEAA, miRTarBase mature

microRNAs (3):
hsa-miR-100-5p, hsa-miR-193b-3p, hsa-miR-223-3p
